# MYOD1 (myogenic differentiation 1) (part 1 of 5)

Organism: Homo sapiens
Source: UniBind robust binding sites
Method: ChIP-seq peaks with a well-placed motif match, within 1000 bases of a transcription start site; from most of the collection's experiments

Genes with a site, most supported first (13495):
MIR6728 MTHFR HSPB7 ECE1 MDS2 CLIC4 HMGN2 ENSG00000284543 FNDC5 ZMYM4 AIRIM MYCL-AS1 ENSG00000213987 MAST2 MIR4421 MIR6500 RNF11 MIR4711 ENSG00000234784 RNU6-1031P LRRIQ3 FPGT FPGT-TNNI3K NEXN TTLL7
SSX2IP DIPK1A ENSG00000289544 SLC44A3-AS1 CDC14A RN7SL473P ARNT KCNN3 PBXIP1 TAGLN2 PEA15-AS1 DDR2 C1orf105 RABGAP1L PPFIA4 ENSG00000288925 RAB7B C1orf74 HHAT AL034351.3 ENSG00000237980 AL606537.1 MIR5008 RN7SKP276 ACTA1
ZBTB18 ENSG00000289055 RN7SL148P ENSG00000227953 ENSG00000289934 BEND7 AL139405.1 STAM STAM-DT AL513128.3 ENKUR THNSL1 SVIL LOC124906892 ENSG00000286694 MYPN HNRNPH3 PBLD AL512662.2 TSPAN14 RGR ACTA2 IFIT2 ANKRD1 EXOC6
SLC35G1 SLF2 AL138762.1 LZTS2 ENSG00000166272 MIR609 TACC2 CD81 ZNF195 TMEM41B CD44 AC090692.3 LDLRAD3 ALKBH3-AS1 AC087521.3 TMEM109 TMEM109-DT LRRN4CL PPP1R14B PPP1R14B-AS1 ARL2 ARL2-SNX15 MALAT1 PC ENSG00000254610
ENSG00000290995 RNF121 XNDC1N XNDC1N-ZNF705EP-ALG1L9P MYO7A CCDC90B CCDC89 SYTL2 TMEM123 AP003100.2 ENSG00000289391 RNU6-256P GRAMD1B TSPAN9-IT1 AC005865.2 ENSG00000291189 IFFO1 CDCA3 USP5 AICDA GSG1 YAF2 PPHLN1 ASB8 ENSG00000284883
AC121757.1 ATP5MC2 CBX5 ENSG00000289854 BLOC1S1 ENSG00000258311 RDH5 RAB5B ERBB3 ENSG00000273536 ACKR5 R3HDM2 OS9 BEST3 ATP2B1 ATP2B1-AS1 LINC02391 ENSG00000205056 RN7SKP11 RNU4-41P CHST11 SVOP ENSG00000279630 AC084876.1 ENSG00000280426
GPN3 FAM216A TMEM120B AC084018.1 CDK2AP1 ENSG00000280311 ENSG00000215483 ENSG00000229473 WBP4 ENSG00000226519 MED4 DLEU2 ENSG00000176124 ENSG00000275559 ENSG00000276089 RNASEH2B RNY1P5 AL353660.1 SSR1P2 DOCK9 TNFSF13B ADPRHL1 TEP1 SLC7A7 FITM1
KLHL28 TOGARAM1 RPL36AL MGAT2 RHOJ ENSG00000287385 DCAF5 AL391262.1 PLEKHD1 AL157996.2 TTC9 TTC9-DT ENSG00000259115 IRF2BPL AC007686.3 ENSG00000205579 ENSG00000258675 ENSG00000258752 TDP1 SYNE3-AS1 CINP TECPR2 GATM FBN1 FBN1-DT
RPS13P8 AC084781.1 SLC51B SMAD3-AS1 PKM SH2D7 ISG20 ABHD2 AC013565.3 ENSG00000258647 AC019254.2 LOC124903567 MAPK8IP3 LOC101929566 KREMEN2 ENSG00000289281 TFAP4 AC027277.2 ZC3H7A VPS35L LDAF1 LINC01567 IL21R Y_RNA TBC1D10B
ZNF668 AC135050.4 COX6A2 AC026471.5 LONP2 BEAN1-AS1 TPPP3 IL34 VAC14 ENSG00000279123 IST1 AC099508.1 TMEM170A ENSG00000261717 CDH13 LINC02139 ZFP3 ZFP3-DT CHRNB1 ZBTB4 NAA38 BORCS6 HS3ST3B1 LINC02090 AKAP10
LINC01563 TLCD1 AC010761.6 KRTAP4-4 NAGLU ENSG00000266929 RAMP2 ETV4 OSBPL7 SPOP SGCA AC015909.3 SPATA20 RNF126P1 CUEDC1 TUBD1 RPS6KB1 CEP112 KCNJ2 KCNJ2-AS1 JPT1 RNU6-24P EIF4A3 P4HB AC145207.7
TGIF1 ENSG00000262001 AP005264.1 ENSG00000264345 ST8SIA5 ST8SIA5-DT TCF4 ABCA7 PWWP3A CSNK1G2 SHD HNRNPM ENSG00000279827 SLC44A2 EPOR RFX1 AC022098.4 ADGRE5 NDUFB7 BRD4 EPS15L1 MRPL34 ZNF431 POP4 SUPT5H
NUMBL RTN2 SIX5 DMPK ENSG00000289950 PPP6R1 SSC5D ZNF324B ODC1 ENSG00000257135 SMC6 NCOA1 AC074011.1 RASGRP3 CDC42EP3 AC093702.1 FOXN2 LOC105374593 CCDC88A RNA5SP93 COMMD1 EHBP1 AC012368.1 PNO1 DNAAF10
NAGK AC007881.3 DYSF RTKN LBX2 LBX2-AS1 ST3GAL5 ENSG00000232504 SMYD1 FHL2 LIMS1 ENSG00000236255 AC067960.1 MED15P5 GPR39 LINC02631 AC092620.2 ACVR1 SCN7A ENSG00000232555 CHRNA1 AKAP19 NABP1 ENSG00000288900 MOB4
HSPD1 ENSG00000284084 ENSG00000290905 NBEAL1 RUFY4 TMBIM1 CHPF TMEM198 OBSL1 INHA LOC124907995 CHRND CHRNG HJURP RAMP1 HES6 GPC1 PPP1R7 LOC105373973 TRIB3 ENSG00000236542 LOC124904972 BLCAP AL035447.1 SULF2
RNF114 ENSG00000215440 AF127577.3 MIR99AHG AP001172.2 AP001596.1 MIR4759 MAP3K7CL RCAN1 MORC3 AP000692.2 UBE2G2 ENSG00000236519 ADA2 MIR648 MED15 P2RX6 ENSG00000284130 LRRC74B ENSG00000206145 ENSG00000290799 YPEL1 PPM1F ENSG00000224086 ENSG00000291299
LIF-AS1 LIMK2 LOC124906209 AC034187.1 CAV3 RAF1 AZI2 ZCWPW2 ENSG00000283563 CLASP2 MIR26A1 WNT5A PDZRN3-AS1 RPL24 ENSG00000244119 NXPE3 EAF2 IQCB1 PARP9 DTX3L CPB1 LINC01322 PDCD10 SERPINI1 ZMAT3
B3GNT5 LINC02028 LOC102724877 HTT RNA5SP152 ACOX3 LOC100129344 G3BP2 USO1 HNRNPDL GPAT3 FAM13A BMPR1B MTTP TRMT10A PPP3CA PPP3CA-DT UBE2D3 ENSG00000246560 CYP2U1-AS1 HADH ANK2 LOC124900187 ENSG00000289243 LOC105377451
RN7SKP235 LRBA FBXW7 RPL6P11 CENPU ENSG00000250645 LINC02236 LINC02226 MIR4458HG AC091965.1 LOC100419318 LINC02112 MAST4 TNPO1 ENSG00000249085 CERT1 POLK AC026726.1 AC123595.1 AC123595.2 RHOBTB3 AC008840.1 SRP19 MCC LOC105379130
AC113398.2 AFF4 AFF4-DT NDST1 RNA5SP197 MIR378H ENSG00000253630 STC2 AC138956.2 MGAT1 ENSG00000230438 RIPOR2 H2AC6 H2BC4 ENSG00000291336 ZSCAN31 ITPR3 IP6K3 DAAM2-AS1 ENSG00000223946 MYMX ENSG00000226068 MIR206 SESN1 CEP57L1
ENSG00000228624 TRAPPC3L CALHM5 KIAA0408 LRP11 RAET1E-AS1 ENSG00000288792 ENSG00000273252 RPA3 UMAD1 ENSG00000283549 DGKB IL6 IL6-AS1 LOC100421336 GLI3 CHCHD2 ZNF138 FGL2 SEMA3D AKAP9 RPS3AP26 CASTOR3P ENSG00000228393 LINC-PINT
MKLN1 ENSG00000176510 ENSG00000188707 CDK5 SLC4A2 AGAP3 FDFT1 SORBS3 LOXL2-AS1 LOC107986935 AC124067.4 TACC1 SPIDR ENSG00000286878 PXDNL RPL26P26 LOC105375924 PIP4P2 AP003469.3 EBAG9 EBAG9UORF AC104316.2 ENSG00000229140 MAFA PLEC
KDM4C AQP3 TPM2 SPAG8 FBXO10 AL512625.2 ENSG00000186940 CENPP NOL8 MIRLET7A1HG TSTD2 NCBP1 ALDOB ENSG00000270982 TNC LINC01613 FIBCD1 FAM78A SARDH PNPLA7 ARHGAP6 SLC16A2 FAM41C HES4 CCNL2
MRPL20-AS1 ANKRD65 GNB1 CALML6 TMEM52 MORN1 RER1 TPRG1L TP73-AS2 GFOD3P LRRC47 CEP104 DFFB C1orf174 LINC01134 ICMT-DT ACOT7 NOL9 TAS1R1 ZBTB48 KLHL21 ENSG00000228750 CAMTA1 AL359881.2 SLC2A7
H6PD PIK3CD-AS2 CTNNBIP1 TMEM274P KIF1B ENSG00000253086 UBIAD1 MAD2L2 NPPA ENSG00000275915 NPPB PRDM2 KAZN TMEM51 TMEM51-AS1 SLC25A34 ENSG00000237938 FBLIM1 ENSG00000227959 CPLANE2 FBXO42 CROCC ARHGEF10L ALDH4A1 SLC66A1
AKR7A2 ENSG00000158747 MICOS10 MICOS10-DT ENSG00000270136 RNF186 ENSG00000284710 ECE1-AS1 ENSG00000289715 RAP1GAP ENSG00000283234 C1QA EPHB2 LACTBL1 MYOM3 STPG1 SYF2 AL031432.4 MAN1C1 EXTL1 ZNF593OS ZPLD2P DHDDS ENSG00000289452 SLC9A1
WASF2 CHMP1AP1 EYA3 TAF12 ENSG00000229388 AL360012.1 RNU11 LINC01756 AC092265.1 LOC400748 SDC3 RN7SL371P TMEM39B AL445248.1 CCDC28B DCDC2B MTMR9LP BSDC1 SYNC AC114489.1 NHSL3 TMEM54 TRIM62 A3GALT2 MIR3605
C1orf94 GPR199P SFPQ CLSPN AGO3 AL139286.2 TRAPPC3 MAP7D1 STK40 YRDC C1orf122 UTP11 MYCBP RNA5SP44 MACF1 LINC02811 MYCL ENSG00000228477 RLF ZFP69 GTF2F2P2 NFYC ENSG00000204060 LOC100418723 HIVEP3
FOXJ3 AC098484.2 MED8 SZT2 DMAP1 RPS8 AL592166.1 SNORD55 UROD HECTD3 HPDL MMACHC CCDC163 ENSG00000234379 AKR1A1 NASP ENSG00000289407 RAD54L KNCN ATPAF1 CDKN2C FAF1 ENSG00000290102 ENSG00000213478 OSBPL9
TXNDC12 BTF3L4 GPX7 ZYG11B SCP2 GLIS1 NDC1 CYB5R5 MRPL37 ENSG00000227453 ACOT11 OMA1 AL035411.3 ENSG00000237352 AL592431.1 DOCK7 DOCK7-DT ATG4C MIR6068 ITGB3BP EFCAB7 SGIP1 MIER1 SERBP1 LRRC40
SRSF11 ANKRD13C ANKRD13C-DT LINC01788 AK5 RNA5SP22 ADGRL2 RPF1 SPATA1 GNG5 DNAI3 CCN1 SH3GLB1 CLCA4-AS1 LMO4 LRRC8B AL596214.1 LRRC8D ENSG00000272931 CDC7 RN7SL653P DR1 ENSG00000223745 ENSG00000224093 BCAR3
MIR760 AL049796.1 CHCHD2P5 ABCA4 CNN3 ENSG00000235501 SNX7 AGL SLC35A3 AC118553.1 ENSG00000283761 ENSG00000225938 PRMT6 ATXN7L2 CYB561D1 AMPD2 GNAT2 SLC6A17-AS1 CHI3L2 TMIGD3 RAP1A LINC02884 ST7L CAPZA1 PHTF1
ENSG00000270780 ENSG00000233730 LOC112268234 AL136376.1 ENSG00000231072 TTF2 CD101-AS1 TRIM45 ENSG00000228453 MAN1A2 WDR3 GDAP2 ENSG00000240244 NOTCH2P1 SEC22B NUDT17 LIX1L-AS1 RBM8A ENSG00000280778 HJV FMO5 LOC128071544 H2BC21 OTUD7B VPS45
ENSG00000285184 RPRD2 ECM1 ENSG00000203804 GOLPH3L MINDY1 CDC42SE1 RN7SL444P RFX5-AS1 POGZ MRPL9 OAZ3 TDRKH TDRKH-AS1 ENSG00000238279 S100A2 S100A16 ILF2 SLC39A1 CREB3L4 AL358472.3 JTB JTB-DT TPM3 MIR190B
IL6R-AS1 UBE2Q1 PMVK AL451085.1 SHC1 SLC50A1 THBS3 FDPS SEMA4A TMEM79 TSACC CCT3 ENSG00000289593 HAPLN2 NTRK1 LOC107985211 CD1D OR10T2 PIGM ATP1A2 ATP1A4 COPA NCSTN ENSG00000233691 TSTD1
ENSG00000270149 USF1 ENSG00000289121 DEDD PPOX ENSG00000290115 ADAMTS4 NDUFS2 MIR5187 ENSG00000289141 AL831711.1 FCRLA FCRLB ATF6 ATF6-DT OLFML2B RXRG MGST3 UCK2 ENSG00000234142 STYXL2 POU2F1 ENSG00000272205 CD247 AL359962.3
MPC2 DCAF6 LINC00626 ATP1B1 BLZF1 NME7 SLC19A2 Z99572.1 ENSG00000231424 FMO4 DNM3 TNFSF4 PRDX6 PRDX6-AS1 AL137796.1 ENSG00000227141 ENSG00000229407 ENSG00000235060 XPR1 RGS16 LINC01686 RGS8 ENSG00000226570 TSEN15 MCRIP2P2
RO60 UCHL5 GLRX2 B3GALT2 CAMSAP2 MROH3P CACNA1S TMEM9 IGFN1 PKP1 TNNT2 TNNI1 PHLDA3 CSRP1 ENSG00000235121 IPO9 IPO9-AS1 ENSG00000228288 AC098934.4 RABIF ADIPOR1 LINC01353 BTG2 AL592146.2 AL592146.1
PLEKHA6 LINC00628 NFASC TMCC2 ENSG00000235363 ELK4 RAB29 AC119673.1 ENSG00000279946 EIF2D CD34 AL590138.1 TRAF3IP3 KCNH1 ENSG00000234233 SLC30A1 AL606468.1 LINC02608 PPP2R5A PACC1 GARIN4 FLVCR1 FLVCR1-DT VASH2 PROX1-AS1
PROX1 PTPN14 LINC02869 BPNT1 DUSP10 ENSG00000227925 MIA3 LOC105372984 DISP1 SUSD4 TP53BP2 LOC101927143 CNIH3 CNIH3-AS2 ENAH ENSG00000289602 SRP9 LEFTY1 PARP1 ENSG00000287627 STUM CDC42BPA ENSG00000278180 ZNF678 MRPL55
LOC124904535 RNF187 ENSG00000279306 CCSAP URB2 TAF5L ENSG00000213028 LOC124904546 TTC13 ARV1 SLC35F3 ENSG00000282097 LNCATV RBM34 ENSG00000289114 GNG4 HEATR1 MAP1LC3C LINC02774 ENSG00000225401 SCCPDH ENSG00000227671 ENSG00000290683 ZNF496 ZNF496-DT
ENSG00000289728 OR11L1 SH3BP5L ZNF692 ZNF692-DT LARP4B ENSG00000229672 LINC02639 AL355303.1 ENSG00000242147 TASOR2 LINC02649 LINC00707 ENSG00000285988 GATA3 GATA3-AS1 CELF2 ENSG00000280086 ENSG00000289920 CDC123 NUDT5 PRPF18 AL157392.4 ENSG00000235410 CDNF
HSPA14 MSANTD7 DCLRE1C RPP38 RPP38-DT DNAJC1 AL158211.3 KIAA1217 AL356113.1 ACBD5 AL160291.1 RAB18 MPP7 RNU6-908P ENSG00000289386 AL359532.1 AL359546.1 AL450313.1 ENSG00000226386 ZNF37A ENSG00000283930 ENSG00000290535 SEPTIN7P9 ZNF33B LOC105378268
BMS1 RASGEF1A ZNF487 ZNF32 CXCL12 DEPP1 ZNF22-AS1 ZNF22 C10orf71 ENSG00000236208 ASAH2B AL589794.2 PCDH15 ZWINT LOC124902546 ANK3 ARID5B RTKN2 ADO EGR2 JMJD1C REEP3 AC022387.2 RUFY2 LINC02622
VSIR SPOCK2 MSS51 PPP3CB PPP3CB-AS1 BMS1P4-AGAP5 GLUD1P3 BMS1P4 ENSG00000290737 SEC24C LOC124902453 POFUT4 ENSG00000279689 CAMK2G ADK AP3M1 ZNF503 ZNF503-AS2 AC010997.3 ENSG00000225652 KCNMA1 ZMIZ1-AS1 ZCCHC24 PRXL2A WAPL
WAPL-DT LDB3 BMPR1A AC067750.1 MINPP1 ENSG00000286445 CH25H LIPA IFIT5 ENSG00000280560 HTR7 FGFBP3 FGFBP3-AS1 CPEB3 MARCHF5 FRA10AC1 PIK3AP1 AL355490.2 ANKRD2 C10orf62 DNMBP CHUK ENSG00000227492 BLOC1S2 SCD
OLMALINC ENSG00000289301 LBX1 POLL DPCD LDB1 NOLC1 BORCS7 ENSG00000270316 AL358790.1 PDCD11 ATP5MK AL121929.1 XPNPEP1 DUSP5 SHOC2 BBIP1 GPAM ABLIM1 ATRNL1 EIF3A ENSG00000289126 GRK5-AS1 MIR4681 BAG3
AC009988.1 NSMCE4A CUZD1 AL357127.1 OAT BCCIP UROS C10orf90 AL158166.1 ENSG00000232259 AL355531.1 JAKMIP3 AL451069.2 ADGRA1 ENSG00000256925 ENSG00000289568 IFITM5 IFITM3 AC136475.5 RN7SL838P SLC25A22 PANO1 PIDD1 SNORA52 CRACR2B
POLR2L TSPAN4 CTSD AC068580.1 ENSG00000250644 TNNI2 TNNT3 TRPC2 OR55B1P MMP26 OR51T1 ENSG00000270435 TRIM3 ARFIP2 TIMM10B ENSG00000283977 EIF3F DENND2B IPO7 LINC02709 AMPD3 ZBED5 ZBED5-AS1 LOC124902629 ENSG00000289919
MIR6124 KCNJ11 AC124301.1 MYOD1 LDHA SPTY2D1 E2F8 NAV2-AS5 SVIP AC006299.1 ANO3 ENSG00000254819 METTL15 AL353699.1 ELP4 IMMP1L LOC124902847 QSER1 TCP11L1 HIPK3 KIAA1549L FBXO3 LMO2 CAPRIN1 LOC101929918
NAT10 ABTB2 AL138812.1 AC090692.1 API5 TTC17 AC087276.2 C11orf96 ACCSL CD82 MAPK8IP1 PHF21A MADD-AS1 RAPSN ENSG00000254780 SSRP1 MIR130A CLP1 ZDHHC5 ZFP91 ENSG00000255073 FAM111B ENSG00000289635 FAM111A FAM111A-DT
LOC100422399 OSBP ENSG00000255139 CPSF7 SDHAF2 ENSG00000256591 LOC105369329 FADS2 FADS1 FADS3 FTH1 ENSG00000279491 SCGB1A1 ENSG00000289562 ZBTB3 PLAAT3 MARK2 MACROD1 FERMT3 TRPT1 NUDT22 VEGFB AP001453.1 AP001453.2 CCDC88B
LINC02723 LINC02724 ENSG00000289058 EHD1 BATF2 VPS51 SYVN1 CAPN1 CAPN1-AS1 POLA2 ENSG00000285816 AP000944.6 CDC42EP2 TIGD3 ENSG00000289231 ENSG00000279243 AP000769.6 ENSG00000279093 CCDC85B SART1 BANF1 EIF1AD RIN1 B4GAT1 B4GAT1-DT
DPP3 ENSG00000255517 ZDHHC24 ACTN3 RBM4B KDM2A POLD4 AP003419.2 RAD9A PPP1CA RPS6KB2 ENPP7P7 ALDH3B1 KMT5B IGHMBP2 MRPL21 ENSG00000255606 ENSG00000279459 SHANK2 DHCR7 DHCR7-DT KRTAP5-7 KRTAP5-8 ENSG00000248903 KRTAP5-14P
KRTAP5-11 LAMTOR1 FOLR1 INPPL1 CLPB ENSG00000276109 ATG16L2 AP002761.4 P2RY6 ARHGEF17-AS1 FAM168A MRPL48 PAAF1 COA4 AP003717.4 SPCS2 XRRA1 LINC02761 AP003119.1 TENM4 RAB30 ENSG00000255234 DLG2 PICALM TAF1D
BKGD ENSG00000284057 PGR ENSG00000282728 AP001527.1 BIRC3 PDGFD MSANTD4 AASDHPPT KBTBD3 ELMOD1 CUL5 AP003307.1 ZC3H12C FDX1 LOC100132078 C11orf52 DLAT TIMM8B SDHD ENSG00000255292 ZPR1 APOA5 SIDT2 RNF214
AP000757.2 FXYD2 FXYD6-AS1 FXYD6 FXYD6-FXYD2 SMIM35 TMEM25 TTC36-AS1 PHLDB1 ENSG00000255239 DPAGT1 LOC124900316 USP2-AS1 USP2 ENSG00000263873 ENSG00000289553 NECTIN1-AS1 AP001360.1 LOC101929227 TBCEL SC5D AP002762.3 HSPA8 SNORD14C SCN3B
ZNF202 ENSG00000290080 VWA5A FYRD1 ESAM-AS1 CCDC15 CCDC15-DT RNU6-321P CHEK1 ENSG00000288907 AP000842.1 KCNJ5-AS1 PRDM10 PRDM10-DT SNX19 LINC02743 AP000911.1 VPS26B NCAPD3 KDM5A CCDC77 WNT5B FBXL14 LRTM2 AC005342.2
CACNA2D4 ITFG2 ITFG2-AS1 ENSG00000258325 TEX52 LOC124902860 ENSG00000234589 TSPAN9 CRACR2A ENSG00000118976 ENSG00000242444 CCND2 ENSG00000285901 TIGAR ENSG00000272921 KCNA6-AS1 LINC02443 AC005845.1 VAMP1 COPS7A AC125494.3 ENSG00000288814 GPR162 GNB3 NECAP1
ENSG00000279865 LINC02449 ENSG00000256552 LINC00612 A2M-AS1 ENSG00000278635 CREBL2 GPRC5A EMP1 AC092112.1 ATF7IP AEBP2 ABCC9 C2CD5 ENSG00000250166 ETNK1 ETNK1-DT KRAS AC022509.4 TM7SF3 MED21 PPFIBP1 KLHL42 MANSC4 AC009511.2
LINC02386 CAPRIN2 LINC00941 AC010198.1 ENSG00000256984 DENND5B DENND5B-AS1 FGD4 RNU6-494P YARS2 AC087588.3 PKP2 LINC02471 PRICKLE1 TMEM117 ENSG00000273015 SCAF11 ENSG00000289046 SLC38A4-AS1 ENSG00000280054 TMEM106C ENSG00000279840 PFKM CCDC184 TUBA1B
ENSG00000258017 ENSG00000291295 PRPF40B BCDIN3D LINC02395 FAIM2 GPD1 LIMA1 ATF1 TMT1A ENSG00000289695 POU6F1 TAMALIN NR4A1AS AC025259.1 KRT80 KRT7-AS ENSG00000258253 ENSG00000257389 KRT8 KRT18 TNS2 IGFBP6 ENSG00000258074 SLC61A1
SP1 MAP3K12 TARBP2 AC023509.3 CALCOCO1 HOTAIR HOXC4 ENSG00000273046 COPZ1 PSMB3P1 TMT1B ITGA7 CD63 CD63-AS1 GDF11 DNAJC14 TMEM198B MMP19 RPL41 MYL6B ENSG00000278400 TAC3 MIR1228 NXPH4 STAC3
ARHGAP9 MARS1 ENSG00000287908 CDK4 MARCHF9 AVIL ENSG00000257953 CTDSP2 LINC03235 LOC101927608 TAFA2 USP15 MIR6125 PPM1H AVPR1A RXYLT1-AS1 SRGAP1 LOC100419700 AC020611.2 KICS2 ENSG00000243024 RASSF3 LEMD3 LOC124902953 LINC02454
LOC105369187 GRIP1 CAND1 LINC02408 LINC02420 DYRK2 MDM2 CPM CPSF6 TPH2 ENSG00000257839 BBS10 ZDHHC17 ENSG00000258048 PAWR LRRIQ1 TSPAN19 MRPL2P1 BTG1 ENSG00000245904 PLXNC1 AC073655.1 MIR5700 TMCC3 VEZT
FGD6 ENSG00000289510 LTA4H ENSG00000257920 ENSG00000225185 IKBIP SLC17A8 ANO4 AC084364.3 ENSG00000257681 NT5DC3 ENSG00000257327 TTC41P HCFC2 GLT8D2 SLC41A2 AC011595.2 POLR3B CRY1 AC078929.1 FICD LINC01498 SELPLG RNU7-169P CORO1C
LOC124900333 ENSG00000280110 SSH1 ALKBH2 MVK MMAB FAM222A TCHP ATP2A2 ANAPC7 PPP1CC NAA25 DRC10 TPCN1 AC089999.2 AC009731.1 LOC124900323 LINC00173 MAP1LC3B2 AC125603.3 FBXW8 VSIG10 RNA5SP374 HSPB8 PRKAB1-AS1
PRKAB1 CIT PXN SIRT4 SPPL3 ENSG00000286493 C12orf43 P2RX4 ANAPC5 KDM2B ORAI1 MLXIP CLIP1 ENSG00000289831 HIP1R ABCB9 SNRNP35 ENSG00000178882 LOC105370047 LINC02372 LOC105370061 AC117500.3 AC137590.2 EP400P1 ZNF26
MPHOSPH8 CRYL1 CNOT4P1 LOC101928764 FGF9 ENSG00000289860 SACS LINC00327 ENSG00000227893 TNFRSF19 MIPEP PCOTH SPATA13 LOC105370122 ENSG00000232162 ENSG00000229609 UBL3 ENSG00000279499 HMGB1 AL353648.1 USPL1 ENSG00000237879 HSPH1 FRY BRCA2
ZAR1L PDS5B STARD13 ENSG00000234535 RFC3 ENSG00000280431 NBEA SPART-AS1 SPART UFM1 LINC00571 ENSG00000225221 PROSER1 NHLRC3 LHFPL6 LOC124903255 AZU1P1 ENSG00000235285 RUBCNL SUCLA2 SUCLA2-AS1 NUDT15 RB1 RB1-DT FNDC3A
AL161421.1 CAB39L SETDB2 SPRYD7 AL158195.1 THSD1 VPS36 PCDH9 KCTD12 AC000403.1 MYCBP2 LOC127898562 POU4F1 RBM26 SPRY2 SLITRK5 MIR4500HG ABCC4 DZIP1 FARP1 UBAC2 UBAC2-AS1 CLYBL ASNSP3 TMTC4
ENSG00000289594 ERCC5 METTL21EP EFNB2 ARGLU1 ENSG00000272274 NAXD NAXD-AS1 ENSG00000233644 SALL4P4 AL139384.2 MCF2L UPF3A PIP4P1 PNP ANG RNASE4 ENSG00000259171 NDRG2 ZNF219 SALL2 TRAJ49 TRAJ48 TRAC DAD1
SLC7A8 RNU6-1138P RNF212B ENSG00000273618 ZFHX2 JPH4 LTB4R NFATC4 SDR39U1 ENSG00000258744 ENSG00000258474 AL352984.1 AL161851.2 SPTSSA SRP54 ENSG00000258704 PPP2R3C PRORP ENSG00000258790 MBIP AL132857.1 SFTA3 FOXA1 TTC6 AL049870.3
PRPF39 PRPF39-DT FKBP3 RPS29 LRR1 RN7SL2 AL627171.1 ENSG00000282885 ENSG00000214900 ENSG00000289531 CDKL1 AL359397.1 ENSG00000258537 GNPNAT1 GNPNAT1-DT ENSG00000258503 DDHD1 DDHD1-DT AL365295.1 AL163953.1 CDKN3 GCH1 AP5M1 EXOC5 NAA30
PSMA3 ARID4A PSMA3-AS1 DHRS7 PPM1A RNU6-398P ENSG00000186369 AL390816.2 ENSG00000258411 ESR2 AL161756.1 MTHFD1 ENSG00000234911 ZBTB25 ZBTB1 SPTB FNTB ARG2 ENSG00000287913 LOC107984709 EXD2 SLC39A9 ERH LOC646548 MAP3K9
MAP3K9-DT PCNX1 AC004825.2 MIR4505 ALDH6A1 LIN52 AC005479.1 ENSG00000258425 AF111167.1 ENSG00000289340 TGFB3 VASH1 ENSG00000258569 AF111169.3 AC007686.4 LINC02288 AC007686.2 ZDHHC22 ENSG00000201384 ADCK1 STON2 FLRT2 GALC SPATA7 PTPN21
TTC8 CALM1 DGLUCY TRIP11 AL356017.1 ENSG00000287111 SNHG10 SCARNA13 GLRX5 AK7 AL162151.1 AL160313.1 CYP46A1 EML1 RNU1-47P EVL ENSG00000258666 MEG3 ENSG00000275161 AL118558.3 ENSG00000289482 AL118558.4 HSP90AA1 WDR20 ZNF839
ANKRD9 MIR4309 ENSG00000288610 ENSG00000246451 AL049840.5 AL132712.1 LINC02691 AKT1 PACS2 ENSG00000279495 MTA1 MTA1-DT MAGEL2 UBE3A LINC02346 ENSG00000259686 FMN1 KATNBL1 EMC4 LPCAT4 GOLGA8A GJD2-DT ACTC1 ZNF770 TSLIG3B
RASGRP1 LOC105370777 THBS1 BMF CCDC32 RMDN3 ENSG00000251161 EXD1 CHP1 LTK TYRO3 PLA2G4B TMEM87A GANC ZNF106 TTBK2 CCNDBP1 LOC124903478 TP53BP1 MAP1A MFAP1 SHF AC051619.7 ENSG00000259433 AFG2B
SQOR SHC4 EID1 GALK2 COPS2 ENSG00000259467 USP8 DMXL2 MAPK6 LEO1 BCL2L10 ENSG00000259550 PYGO1 ENSG00000285805 RFX7 LINC01413 ENSG00000260870 AC025271.4 POLR2M CCNB2 BNIP2 ENSG00000259238 ANXA2 RORA AC009560.1
VPS13C ENSG00000259251 TLN2-AS2 TLN2 AC103740.2 RPS27L USP3 OAZ2 CILP PARP16 HACD3 DENND4A DIS3L DIS3L-AS1 AC013564.1 ENSG00000259347 SMAD3 AAGAB IQCH MAP2K5 MAP2K5-DT PIAS1 CLN6 ENSG00000260007 FEM1B
ENSG00000260657 CORO2B NR2E3 NPTN-IT1 NPTN CD276 LOXL1 STOML1 Metazoa_SRP SEMA7A ARID3B SCAMP2 COX5A PPCDC MAN2C1 ENSG00000260274 AC105137.2 SNX33 ENSG00000273512 LOC646938 ARNT2-AS3 AC103858.2 AC026956.2 SNHG21 AC105339.6
RAMAC TM6SF1 AC024270.5 ENSG00000291159 ENSG00000254779 LOC105370947 ZNF592 ALPK3 SLC28A1 PDE8A ENSG00000291212 AC021739.2 ENSG00000259416 MIR548AP MRPS11 MRPL46 POLG POLG-DT MESP1 ENSG00000259677 AP3S2 ZNF710-AS1 U7 IDH2 ENSG00000259685
GDPGP1 CIB1 ENSG00000284626 BLM CRTC3-AS1 FURIN HDDC3 FAM174B CHD2 MIR3175 ENSG00000258754 ENSG00000280304 FAM169BP ENSG00000259424 LUNAR1 ENSG00000259475 TTC23 LRRC28 MEF2A LYSMD4 LOC105371022 ENSG00000259356 AC090907.1 SELENOS LINC02348
TARS3 MPG MIR5587 METTL26 FBXL16 MSLNL LMF1-AS1 SSTR5 SSTR5-AS1 TPSP1 MRPS34 EME2 RPS2 SNORA64 ENSG00000255198 ENSG00000255513 NOXO1 RAB26 TEDC2-AS1 SRRM2 SRRM2-AS1 IL32 ZSCAN10 ZNF205 ZNF263
TIGD7 ZNF75A NAA60 ZNF597 ENSG00000263212 TRIDDENT SRL CORO7-PAM16 CORO7 CDIP1 MGRN1 NUDT16L1 ENSG00000285952 UBN1 ENPP7P14 VPS51P1 RBFOX1 AC018767.3 ABAT CARHSP1 CARHSP1-DT USP7-AS1 SNN RSL1D1 ENSG00000263307
GSPT1 LOC124900383 ERCC4 MIR365A AC138932.5 TMC7 COQ7 COQ7-DT SYT17 REXO5 ERI2 USP31 UBFD1 EARS2 NDUFAB1 AC008870.3 PRKCB RBBP6 ENSG00000262587 LCMT1P1 IL4R AC106739.1 LOC100128079 CLN3 ENSG00000261832
RABEP2 ENSG00000284649 ENSG00000198106 ENSG00000289029 QPRT TAOK2 ALDOA AC012645.4 ZNF48 ZNF688 AC002310.2 ENSG00000260678 RNF40 CFAP119 TRIM72 ARMC5 AC074050.3 SHCBP1 LOC105371240 BRD7 AC007493.2 LINC02168 RPGRIP1L FTO AC007907.1
LINC02140 LOC105371272 IRX5 ENSG00000289307 IRX6 MMP2 OGFOD1 NUDT21 HERPUD1 CCDC102A ENSG00000260828 ENSG00000288753 AC012325.1 ENSG00000260650 CIAO2B CES2 EXOC3L1 ENSG00000262691 RIPOR1 ENSG00000263126 SLC12A4 DUS2 DDX28 NFATC3 HAS3
WWP2 ZNF23 ENSG00000247324 ZNF19 PHLPP2 ENSG00000289937 AC004943.1 CTRB1 BCAR1 ENSG00000291051 MAF BCO1 GAN ENSG00000289067 CMIP RN7SL134P ENSG00000288554 HSBP1 CDH13-AS2 ENSG00000288849 OSGIN1 KCNG4 GSE1 AC018695.6 AC009108.3
ENSG00000260944 FOXL1 AC136285.2 KLHDC4 ENSG00000260443 ENSG00000260420 ENSG00000224888 TRAPPC2L GALNS CBFA2T3 DPEP1 GEMIN4 DBIL5P ENSG00000263017 MYO1C SERPINF1 AC099684.3 ENSG00000280333 ENSG00000279340 METTL16 P2RX5 P2RX5-TAX1BP3 AC087292.1 ARRB2 CHRNE
NUP88 RPAIN C1QBP DERL2 MIS12 WSCD1 PIMREG ASGR1 GABARAP ENSG00000279641 FGF11 DNAH2 CHD3 PER1 VAMP2 MIR4521 KRABD2 AC135178.4 CFAP52 STX8 GAS7 MYH3 AC005224.1 ENSG00000251537 AC005324.5
ENSG00000239203 MPRIP AC104024.4 FLCN ENSG00000264187 LOC644909 SMCR5 MIR33B FLII PRPSAP2 ENSG00000289213 B9D1 AC124066.1 MFAP4 SPECC1 ENSG00000289453 UNC119 AC010761.2 AC010761.4 FAM222B ERAL1 FLOT2 AC024267.6 MYO18A TP53I13
ENSG00000290082 GIT1 AC104564.4 CORO6 AC104564.2 ENSG00000263370 GOSR1 ATAD5 NF1 MIR4733HG AC079336.4 ENSG00000279781 AC024614.2 ENSG00000263435 AC024610.2 RFFL NLE1 PEX12 GGNBP2 ARHGAP23 RPL23 SNORA21 LASP1 PNMT MIEN1
ORMDL3 LRRC3C AC090844.2 PSMD3 CSF3 ENSG00000265799 THRA MSL1 ENSG00000278918 SMARCE1 AC073508.3 KRTAP1-5 KRTAP1-3 KRTAP1-1 KRTAP2-5P KRTAP4-9 KRTAP4-5 KRTAP4-3 KRTAP4-2 KRTAP4-1 KRTAP9-1 KRTAP16-1 KRT42P ENSG00000278954 ACLY
CNP ZNF385C GHDC STAT5A COASY PSMC3IP AC067852.5 TUBG1 RETREG3 ENSG00000267765 PTGES3L-AARSD1 RUNDC1 PTGES3L VAT1 MEOX1 DUSP3 LOC124904152 UBTF AC003102.1 ENSG00000288877 HEXIM1 AC142472.1 HEXIM2-AS2 ENSG00000267278 ENSG00000262879
NPEPPS CBX1 TTLL6 ATP5MC1 ENSG00000251461 SLC35B1 AC015795.1 AC027801.3 ITGA3 TOB1 TOB1-AS1 HLF TMEM100 DGKE C17orf67 MSI2-AS1 ENSG00000264914 AC015813.4 VEZF1 ENSG00000280233 AC015813.1 EPX MKS1 LPO LOC105371841
MTMR4 ENSG00000289147 RNVU1-34 TRIM37 LOC124904039 PRR11 SKA2 MIR4729 CLTC AC091271.1 NDUFB8P2 LOC100996660 AC025048.7 AC025048.1 USP32 BCAS3 MED13 ENSG00000289293 ACE AC127029.2 PRR29 SNORD104 SNHG25 SNORA50C ENSG00000281311
LRRC37A3 RGS9 RN7SL735P ENSG00000264630 AMZ2 AC005332.4 ENSG00000290793 ARSG ABCA5 LINC01497 ENSG00000227036 SSTR2 ENSG00000264860 TTYH2 MGC16275 AC064805.1 KCTD2 ENSG00000270993 SLC25A19 AC011933.4 GRB2 ENSG00000265342 MIR3678 SMIM5 GALK1
H3-3B WBP2 MRPL38 FOXJ1 RNF157-AS1 PRPSAP1 SPHK1 ST6GALNAC2 MFSD11 SRSF2 MIR636 MGAT5B SEC14L1 SEPTIN9 AC111182.1 AC111182.2 LOC112268198 AC111170.1 TK1 AFMID LINC01993 PGS1 CYTH1 TIMP2 CEP295NL
AC100788.1 C1QTNF1-AS1 C1QTNF1 LOC124904072 ENSG00000279273 LOC124904076 LOC400627 PVALEF TMEM105 LINC03048 ENSG00000289913 FAAP100 NPLOC4 AC145207.1 USP14 ENSG00000176912 YES1 AP000894.4 NDC80 METTL4 ENSG00000266397 MYL12A AP005329.3 ENSG00000177337 LINC00667
ARHGAP28 ENSG00000266441 LRRC30 RN7SL50P AP005899.2 TWSG1 TWSG1-DT AP001033.3 VAPA AP005271.1 AP001099.1 GNAL IMPA2 SPIRE1 AP005482.2 PTPN2 SEH1L ROCK1 MIB1 AC011731.1 RIOK3 ENSG00000283084 RMC1 LINC02958 TAF4B
TRAPPC8 AC009831.1 RNF125 ENSG00000263917 GAREM1 LOC112268208 NOL4 AC104985.1 AC104985.2 MAPRE2 ENSG00000267583 RMP24 ENSG00000278986 ATP5F1A ARK2N ENSG00000278891 CTIF ENSG00000278983 DYM-AS1 LIPG MYO5B LINC01929 LINC01416 AC009271.1 WDR7
TXNL1 ONECUT2 NEDD4L AC105105.2 PMAIP1 MC4R AC090409.1 AC064801.1 PHLPP1 BCL2 SERPINB8 LOC105372165 CCDC102B LOC100418959 ZNF407 ZNF407-AS1 AC012101.1 ENSG00000279433 FSTL3 PTBP1 ARHGAP45 ENSG00000290166 MIDN GAMT ADAT3
SCAMP4 AP3D1 JSRP1 ZNF556 GNA15-DT NFIC DAPK3 TMIGD2 PLIN5 MYDGF AC005594.1 DPP9 UHRF1 SAFB2 SAFB LOC101928844 ENSG00000284490 TRIP10 GPR108 ENSG00000269153 ENSG00000267986 ZNF559 ZNF559-ZNF177 EIF3G ICAM4
TYK2 PDE4A DNM2 MIR638 KANK2 DOCK6 CCDC159 RAB3D TMEM205 ZNF491 AC008543.5 ZNF700 ENSG00000267179 AC010422.2 GNG14 TNPO2 PRDX2 THSD8 RNASEH2A GADD45GIP1 AC011446.3 ENSG00000267598 BRME1 CC2D1A PRKACA
SMIM46 PKN1 WIZ KLF2-DT SLC35E1 LOC105372295 AC008764.7 AC010319.5 MAP1S FCHO1 RPL18A SLC5A5 ENSG00000279617 CCDC124 ENSG00000273654 IL12RB1 MAST3 PGPEP1 GDF15 MIR3189 SSBP4 ELL CRTC1 UPF1 HOMER3
ENSG00000269019 RNU6-1028P ENSG00000280282 TSSK6 NDUFA13 ENSG00000258674 CILP2 ENSG00000259242 GMIP ZNF101 ZNF682 ZNF90 ZNF737 LINC00664 ZNF730 AC008798.3 AC008798.2 URI1 AC011518.1 NUDT19 ENSG00000267475 CEBPG ENSG00000269811 ENSG00000279971 ZNF181
AC020910.5 USF2 IGFLR1 HSPB6 PROSER3 POLR2I ENSG00000279504 COX7A1 ZNF382 ZNF567 ENSG00000225975 ZNF420 AC010632.1 ZNF570 ZNF569 ZNF540 ZNF571 PPP1R14A ENSG00000267748 PSMD8 MAP4K1-AS1 RINL SARS2 MRPS12 GMFG
SAMD4B AC011445.2 SELENOV EID2B AC011500.3 DYRK1B PLD3 SERTAD3 SERTAD3-AS1 HNRNPUL1 AC011462.4 B3GNT8 RPS19 ATP1A3 ENSG00000285505 ERF ENSG00000268643 MEGF8 L34079.2 ZNF576 IRGQ SRRM5 ZNF428 LYPD5 ZNF155
